Organism: Mus musculus
Source: Mouse Genome Informatics, Mammalian Phenotype annotations of single-gene genotypes

Genes whose perturbation gives this phenotype (5):
- Ciita (class II transactivator): Ciita<tm1Ccum>/Ciita<tm1Ccum> PMID:10201997
- Tnfrsf1b (tumor necrosis factor receptor superfamily, member 1b): Tnfrsf1b<tm1Mwm>/Tnfrsf1b<tm1Mwm> PMID:10946317
- H2 (histocompatibility-2, MHC): H2<h4>/H2<h4> PMID:8350054; H2<h2>/H2<h2> PMID:8350054; H2<b>/H2<b> PMID:8350054; 3 more
- Lepr (leptin receptor): Lepr<db-5J>/Lepr<db-5J> PMID:16123339
- Prf1 (perforin 1 (pore forming protein)): Prf1<tm1Sdz>/Prf1<tm1Sdz> PMID:9314549; Prf1<tm1Sdz>/Prf1<+> PMID:9314549

Phenotype: periinsulitis
an accumulation of macrophages, dendritic cells, and B and T lymphocytes in the periductal areas of the pancreas but outside the islet cell areas; often occurs prior to intra-insulitis of the islet cell areas
Identifier: MP:0005580
Synonyms: peri-insulitis; periinsulinitis
Parent terms: is a pancreas inflammation
